Organism: Mus musculus
Source: miEAA, miRWalk GO mature

microRNAs (4):
mmu-miR-30e-5p mmu-miR-340-5p mmu-miR-708-5p mmu-miR-9-5p

microRNA set: GO0009881 photoreceptor activity
